Organism: Homo sapiens
Source: Rat Genome Database disease ontology annotations
Evidence codes: IAGP association of genotype and phenotype; IEP expression pattern; ISO sequence orthology

Genes annotated directly (6):
- IL10 (interleukin 10): ISO PMID:19026704
- ANXA1 (annexin A1): ISO PMID:22740770
- IL17A (interleukin 17A): IEP PMID:22927448 | treatment, ISO PMID:22927448
- KIR3DS1 (killer cell immunoglobulin like receptor, three Ig domains and short cytoplasmic tail 1): susceptibility, IAGP PMID:27827450
- NOD2 (nucleotide binding oligomerization domain containing 2): susceptibility, IAGP PMID:23100559
- IL27 (interleukin 27): disease progression, ISO PMID:29779048

Disease: Ocular Toxoplasmosis
Infection caused by the protozoan parasite TOXOPLASMA in which there is extensive connective tissue proliferation, the retina surrounding the lesions remains normal, and the ocular media remain clear. Chorioretinitis may be associated with all forms of toxoplasmosis, but is usually a late sequel of congenital toxoplasmosis. The severe ocular lesions in infants may lead to blindness.
Identifier: DOID:9004945
Synonyms: ocular toxoplasmoses
Parent terms: is a Parasitic Eye Infections; is a toxoplasmosis
